adult DL1 lineage clone
Drosophila melanogaster, Alliance of Genome Resources curated wild-type expression

A clone of neurons in the adult brain, all of which develop from neuroblast CP2.

Identifier: FBbt:00050185
Synonyms: adult CP2 lineage clone; adult DL1 lineage clone; clonal unit DL1
Parent terms: is a neuroblast lineage clone; is a anterior ectoderm derivative; part of adult
Child terms with annotated genes: adult DL1 lineage neuron (5)

Genes expressed here (1):
- ple (pale): (adult stage, in situ reporter) PMID:27618265

Further genes annotated to more specific terms (4):
- fru (fruitless)
- AstA-R1 (Allatostatin A receptor 1)
- dsx (doublesex)
- elav (embryonic lethal abnormal vision)
